# hydrogen sulfide hypersensitive WBPhenotype:0002087

Organism: Caenorhabditis elegans
Source: WormEnrichr library Phenotypes WormBase 2018
Set type: genes associated with a phenotype

Genes (12):
- 21ur-11223 (ncRNA)
- 21ur-13624 (ncRNA)
- 21ur-14235 (ncRNA)
- 21ur-14359 (ncRNA)
- cysl-1 (Cysteine synthase 1)
- hif-1 (Hypoxia-inducible factor 1;PAS domain-containing protein)
- skn-1 (BZIP domain-containing protein;Protein skinhead-1)
- sqrd-1 (FAD/NAD(P)-binding domain-containing protein;Pyr_redox_2 domain-containing protein;Sulfide:quinone oxidoreductase, mitochondrial)
- suls-1
- suls-2
- Y48B6A.10 (Protein kinase domain-containing protein)
- Y48B6A.17 (ncRNA)
